Disease: Loeys-Dietz syndrome
Species: Homo sapiens
Database: Rat Genome Database disease ontology annotations
Description: A syndrome that is characterized by increased risk of aortic aneurysm and dissection, elongated limbs, hypertelorism, bifid uvula and easy skin bruising due to mutations in TGFB3 that results in connective tissue defects.
Identifier: DOID:0050466
Synonyms: aortic and cerebral aneurysm with arterial tortuosity and skeletal manifestations; Loeys Dietz aortic aneurysm syndrome; Loeys Dietz syndrome, type 1A; Marfanoid disorder with craniosynostosis, type 2
Parent terms: is a autosomal dominant disease; is a Marfan syndrome; is a craniosynostosis; is a aortic aneurysm; is a Dissecting Aneurysm; is a Craniofacial Abnormalities
Child terms with annotated genes: Loeys-Dietz syndrome 6 (1); Loeys-Dietz syndrome 4 (2); Loeys-Dietz syndrome 2 (5); Loeys-Dietz syndrome 1 (2); Loeys-Dietz syndrome 5 (1); Loeys-Dietz syndrome 3 (1); Loeys-Dietz Syndrome, Type 1b (1)
Evidence codes: EXP inferred from experiment; IAGP association of genotype and phenotype; ISS sequence or structural similarity

Genes annotated directly (10):
- MYLK (myosin light chain kinase): IAGP from ClinVar PMID:28492532
- SMAD3 (SMAD family member 3): EXP from CTD PMID:22772368; IAGP from ClinVar PMID:16199547; IAGP from ClinVar PMID:21778426; 3 more
- SMAD2 (SMAD family member 2): IAGP from ClinVar PMID:16199547
- FBN1 (fibrillin 1): IAGP from ClinVar PMID:10766875; IAGP from ClinVar PMID:25741868
- TGFB3 (transforming growth factor beta 3): EXP from CTD; IAGP from ClinVar PMID:23824657; IAGP from ClinVar PMID:25741868
- FBN2 (fibrillin 2): IAGP from ClinVar; IAGP from ClinVar PMID:25741868
- ABCA3 (ATP binding cassette subfamily A member 3): IAGP from ClinVar PMID:17517255
- TGFB2 (transforming growth factor beta 2): EXP from CTD PMID:22772368; IAGP from ClinVar PMID:16199547; IAGP from ClinVar PMID:22772368; 4 more
- TGFBR1 (transforming growth factor beta receptor 1): EXP from CTD PMID:20358619; IAGP from ClinVar; IAGP from ClinVar PMID:10025408; 11 more
- TGFBR2 (transforming growth factor beta receptor 2): EXP from CTD PMID:15235604; IAGP from ClinVar; IAGP from ClinVar PMID:15235604; 12 more

Further genes annotated to more specific terms (3):
- ACOX1 (acyl-CoA oxidase 1)
- TMPO (thymopoietin)
- TMPO-AS1 (TMPO antisense RNA 1)
